Organism: Caenorhabditis elegans
Source: WormEnrichr library Anatomic Associations WormBase 2018
Set type: genes associated with an anatomical structure

Genes (24):
- phat-3 (ShKT domain-containing protein)
- phat-1 (ShKT domain-containing protein)
- Y76B12C.3 (Selenoprotein F;Selenoprotein F/M domain-containing protein)
- Y110A2AL.2 (CC domain-containing protein)
- T05B4.13 (ShKT domain-containing protein)
- hlh-2 (Helix-loop-helix protein hlh-2)
- F15D4.5 (CCHC-type domain-containing protein)
- inx-9 (Innexin)
- inx-7 (Innexin;Innexin-7)
- gly-15 (Beta-1,3-galactosyl-O-glycosyl-glycoprotein beta-1,6-N-acetylglucosaminyltransferase 3)
- scl-3 (SCP domain-containing protein)
- inx-11 (Innexin;Innexin-11)
- nlr-1 (Neurexin like receptor 1)
- unc-7 (Innexin;Innexin unc-7)
- lys-8 (LYSozyme)
- Y8A9A.2 (Flo11 domain-containing protein)
- wrt-3 (Warthog protein 3)
- phat-4 (ShKT domain-containing protein)
- phat-6 (PHAryngeal gland Toxin-related)
- B0280.7 (uncharacterized protein)
- inx-3 (Innexin-3)
- nas-12 (Zinc metalloproteinase nas-12)
- srlf-30 (SXP/RAL-2 family protein Ani s 5-like cation-binding domain-containing protein)
- phat-2 (ShKT domain-containing protein)

Set: g2R(WBbt:0004524)
